Organism: Homo sapiens
Source: MSigDB 2026.2.Hs, Human Phenotype Ontology

Members (5):
- IL27RA (interleukin 27 receptor subunit alpha)
- IRF1 (interferon regulatory factor 1)
- ITPR3 (inositol 1,4,5-trisphosphate receptor type 3)
- PIK3CG (phosphatidylinositol-4,5-bisphosphate 3-kinase catalytic subunit gamma)
- TCF3 (transcription factor 3)

Gene set: HP_DECREASED_MEMORY_CD8_T_CELL_PROPORTION
Decreased memory CD8+ T cell proportion. Decreased proportion of CD8-positive memory T cells compared to the total number of T cells in the blood. A CD8-positive, alpha-beta T cell with memory phenotype is CD45RO and CD127-positive. This cell type is also described as being CD25-negative, CD44-high, and CD122-high. [PMID:20146720]
Exact source: HP:0410385
